Gene set: growth hormone treatment
Species: Homo sapiens
Database: Enrichr library DisGeNET
Set type: genes associated with a disease
Resource: https://www.disgenet.org

Genes (13):
ACAN BCL2 COMP FGFR3 GH1 GHR IGF1 IGF1R IGFBP3 LIPE LPL RMRP SHOX
